Organism: Homo sapiens
Source: Rat Genome Database disease ontology annotations
Evidence codes: IAGP association of genotype and phenotype

Genes annotated directly (1):
- CD3G (CD3 gamma subunit of T-cell receptor complex): IAGP from ClinVar; IAGP from OMIM; IAGP from ClinVar PMID:1635567; 2 more

Disease: immunodeficiency 17
A T cell deficiency characterized by partial T-cell lymphopenia with normal numbers of B and NK cells and highly variable clinical severity that has material basis in homozygous or compound heterozygous mutation in the CD3G gene on chromosome 11q23.3.
Identifier: DOID:0111973
Synonyms: CD3-gamma deficiency; CD3 Gamma Deficient; CD3G-RELATED CONDITION; COMBINED IMMUNODEFICIENCY DUE TO CD3GAMMA DEFICIENCY; IMD17; immunodeficiency 17, CD3 gamma deficient
Parent terms: is a autosomal recessive disease; is a T cell deficiency
